# BHLHE40 (basic helix-loop-helix family member e40)

Organism: Homo sapiens
Source: ChEA3 tissue library, adipose
Content: genes co-expressed with the factor in samples of this tissue

Co-expressed genes (300):
EGR3, NR4A2, NR4A1, JUNB, SLC2A3, EGR1, PLK3, GPRC5A, SIK1, SNAI1, FOSB, IER2, GADD45B, PPP1R15A, DUSP2, C11orf96, MIDN, KDM6B, RRP12, CSRNP1, NFKBIZ, PPRC1, ZFP36, MYC, CXCL2,
NR4A3, ADAMTS1, FOSL2, SOCS3, SGK1, LETM2, DUSP1, CHSY1, SEMA4A, BCOR, SBNO2, TRIB1, SERTAD1, ADAMTS4, KLF4, ATF3, PLAUR, HBEGF, JMJD6, EGR2, HES1, GATA6, SLC25A44, CCN1, CH507-42P11.8,
HIVEP1, RFX2, ARID5A, KIRREL3, ASTL, FER1L4, IER3, UNC13A, IL4R, SELE, ERN1, ITPRIP, CLCF1, USP36, ELL, CEACAM19, DUSP5, ABC7-42404400C24.1, JUN, SLC25A25, ZSWIM4, DOT1L, MYADM, SLCO2A1, PPP1R15B,
RELT, SSH1, ANKLE2, THBD, PIM1, UBE2CP3, MAT2A, THBS1, PCSK7, DNAJB5, MCL1, NRXN1, C2CD4B, IL6, C3orf36, CHD1, ACTG1P15, GDF6, PVR, DACT1, SOD2, NFASC, TPM1, PDE4B, LIMS4,
HIVEP2, PDE1C, CCL2, RUSC2, RPL3P6, RPS20P22, ZNF402P, TP53BP2, NFATC2, CUX1, FCAR, BANF1P1, SLFNL1, DYNLT4, RARA, CNKSR3, TNS4, NTNG2, CDH2, ITGB8, RPS16P5, RUNX1, RCAN1, SERPINE2, CTD-2036J7.1,
KCNG1, EPHA2, SRF, TSC22D2, IL1RAP, AC009060.1, B4GALT4, SERTAD2, TICAM1, GPRC5D, HOMER1, KCNE4, LIF, C2CD3, RP5-916O11.3, PLSCR2, ID3, GLI2, HYDIN, ANKRD37, RP11-391L3.5, PI16, PTGS2, C11orf91, ETF1P2,
ABI3BP, GAPDHP71, ZNF331, ABL1, CH25H, TGFB3, RP11-274J7.3, WNT9A, ZBTB21, PODNL1, THBS2, RNF122, UNC5B, SEMA4C, ACTG1P14, FOS, SACK1G, TGIF1, NFKBID, TNFRSF12A, RP11-255I10.1, ETS2, RP11-306I1.1, BGN, MEGF6,
SHISAL1, ADAMTSL2, HAPLN1, CRISPLD2, SAMD4B, WHRN, ATP11A, TREH, UGCG, CLDN19, MICAL2, ZNF460, CLCN2, PIP5K1A, MTATP6P3, MRTFA, RRBP1, KCNK6, MSC, KRT18P39, LMTK1, BCL3, SKIL, MOK, WNT4,
HEG1, ORAI2, MEF2D, MARCHF4, ID2, FOXP1, ELF4, ITGA11, SHB, MT1B, RP11-384A12.1, CDH19, GRIK3, RP11-468E2.4, NFKB1, SLC4A5, SPRED3, GATAD2A, AC109344.1, DGKG, LMNA, NAMPT, PAK4, SDK2, COL12A1,
TAFA5, ST8SIA3, SPHK1, OPCML, TTLL4, NFATC1, KRT8P18, SNX25, ANKRD11, KCNH1, PDCD1, SMARCA4, LARGE1, RP11-486B10.4, HMGN2P17, RPL12P31, OSM, SH2B2, IGHV3-6, NR1I3, CACNA1C, LRRC49, EXT1, MAP3K8, IGKV1-33,
RIN3, MTHFD1L, EXTL1, SLC7A5, INHBA, METRNL, ADAMTS9, PPP1R10, PTPRN, IGKV1D-13, VSX2, GRID2, ACTBP9, GADD45A, CORO2A, RP11-288H12.3, OTUD4, BLZF2P, FANCD2OS, QSOX1, RELB, SLC9A1, PCDHGC4, CD55, MAP3K14,
SULF1, RGS16, REL, KCNJ12, IGHV4-55, KRT87P, KCNH6, RP11-43D4.2, DLC1, SOX10, TLNRD1, RYR2, ERC1, ERF, KRT7, ZNF281, LDLR, FHDC1, CH17-296N19.1, DDX10, C5orf46, CH17-60O17.5, CEMIP2, RP11-668G10.2, ABL2
